GO term: response to unfolded protein
Species: Bos taurus
Database: Gene Ontology annotations
Description: Any process that results in a change in state or activity of a cell or an organism (in terms of movement, secretion, enzyme production, gene expression, etc.) as a result of an unfolded protein stimulus.
Identifier: GO:0006986
Parent terms: is a response to topologically incorrect protein
Child terms with annotated genes: cellular response to unfolded protein (49)
Aspect: biological process
Evidence codes: IEA electronic annotation; ISS sequence or structural similarity

Genes annotated directly (5):
- JKAMP (JNK1/MAPK8 associated membrane protein): involved in, IEA
- CREBRF (CREB3 regulatory factor): involved in, IEA
- DDIT3 (DNA damage inducible transcript 3): involved in, ISS
- TRAM1 (translocation associated membrane protein 1): involved in, ISS; IEA
- HSPH1 (heat shock protein family H (Hsp110) member 1): involved in, IEA

Further genes annotated to more specific terms (48):
- A0AAA9TIB6
- A0AAF6Z7L1
- AATF (apoptosis antagonizing transcription factor)
- ABCB10 (ATP binding cassette subfamily B member 10)
- AMFR (autocrine motility factor receptor)
- ASB11 (ankyrin repeat and SOCS box containing 11)
- ATF4 (activating transcription factor 4)
- BAG3 (BAG cochaperone 3)
- BHLHA15 (basic helix-loop-helix family member a15)
- CDK5RAP3 (CDK5 regulatory subunit associated protein 3)
- CREB3 (cAMP responsive element binding protein 3)
- DAXX (death domain associated protein)
- DERL1 (derlin 1)
- DERL2 (derlin 2)
- DERL3 (derlin 3)
- DNAJC10 (DnaJ heat shock protein family (Hsp40) member C10)
- DNAJC3 (DnaJ heat shock protein family (Hsp40) member C3)
- EIF2AK3 (eukaryotic translation initiation factor 2 alpha kinase 3)
- EIF2S1 (eukaryotic translation initiation factor 2 subunit alpha)
- ERLEC1 (endoplasmic reticulum lectin 1)
- ERN1 (endoplasmic reticulum to nucleus signaling 1)
- ERN2 (endoplasmic reticulum to nucleus signaling 2)
- ERO1A (endoplasmic reticulum oxidoreductase 1 alpha)
- ERO1B (endoplasmic reticulum oxidoreductase 1 beta)
- HERPUD2 (HERPUD family member 2)
- HSF1 (heat shock transcription factor 1)
- HSPA5 (heat shock protein family A (Hsp70) member 5)
- HSPB8 (heat shock protein family B (small) member 8)
- HSPD1 (heat shock protein family D (Hsp60) member 1)
- NFE2L2 (NFE2 like bZIP transcription factor 2)
- OS9 (OS9 endoplasmic reticulum lectin)
- PARP16 (poly(ADP-ribose) polymerase family member 16)
- PARP8 (poly(ADP-ribose) polymerase family member 8)
- PTPN1 (protein tyrosine phosphatase non-receptor type 1)
- QRICH1 (glutamine rich 1)
- RHBDD1 (rhomboid domain containing 1)
- RNF7 (ring finger protein 7)
- RPAP2 (RNA polymerase II associated protein 2)
- SELENOS (selenoprotein S)
- SERP1 (stress associated endoplasmic reticulum protein 1)
- SERP2 (stress associated endoplasmic reticulum protein family member 2)
- SIRT1 (sirtuin 1)
- TMBIM6 (transmembrane BAX inhibitor motif containing 6)
- TSLIG1 (tRNA splicing ligase complex subunit 1)
- VAPB (VAMP associated protein B and C)
- WFS1 (wolframin ER transmembrane glycoprotein)
- XBP1 (X-box binding protein 1)
- YOD1 (YOD1 deubiquitinase)
